Phenotype: chemical compound accumulation: increased (superoxide)
Species: Saccharomyces cerevisiae S288C
Database: Saccharomyces Genome Database phenotype annotations
Parent terms: is a chemical compound accumulation: increased

Genes whose perturbation gives this phenotype (20):
- HBN1 (putative nitroreductase): null, classical genetics, cultures treated with nitrosamine (4-nitroquinoline oxide or PMID:19904831
- ATG11 (autophagy protein ATG11): null, classical genetics, ethanol (10%), increased ethanol-induced superoxide production in both null mutant and wt cells, but production is  PMID:33046676
- OMA1 (metalloendopeptidase): null, classical genetics, null mutant accumulates twice as much superoxide as wild type PMID:26365306
- AFG1 (Afg1p): null, classical genetics, increase in superoxide production measured by dihydroethidium stain fluorescence PMID:30301782
- HHO1 (histone H1): null, classical genetics, significant increase in superoxide anion levels in the absence of oxidative stress PMID:36078161
- ARP4 (Arp4p): conditional, classical genetics, permissive temperature (28°C), significant increase in superoxide anion levels in the absence of oxidative stress PMID:36078161; conditional, classical genetics, permissive temperature (28°C) | hydrogen peroxide (1mM), significant increase in superoxide anion levels in the presence of oxidative stress PMID:36078161
- SIC1 (cyclin-dependent protein serine/threonine kinase inhibiting protein SIC1): null, classical genetics PMID:21076178
- ECO1 (Eco1p): conditional, classical genetics, permissive temperature (23°C), increased superoxide anion levels relative to wt in untreated cells PMID:34897432
- ADH2 (alcohol dehydrogenase ADH2): null, classical genetics PMID:24153335
- SOD2 (superoxide dismutase SOD2): null, classical genetics PMID:21076178
- SNF1 (AMP-activated serine/threonine-protein kinase catalytic subunit SNF1): null, classical genetics PMID:21076178
- ATG32 (mitophagy protein ATG32): null, classical genetics, ethanol (10%), increased ethanol-induced superoxide production in both null mutant and wt cells, but production is  PMID:33046676
- RIM15 (protein kinase RIM15): null, classical genetics PMID:21076178
- YIA6 (NAD+ transporter): overexpression, classical genetics, postdiauxic phase, increased percentage of mutant cells are superoxide positive; phenotype observed 3 days after the di PMID:30619489
- FRM2 (type II nitroreductase): null, classical genetics, cultures treated with nitrosamine (4-nitroquinoline oxide or PMID:19904831
- CAT5 (putative monooxygenase CAT5): activation, classical genetics, significant 200-400% increase in superoxide generation in mitochondria from the phosphodeficient mut PMID:28357388; null, classical genetics, increased superoxide generation in mitochondria from the null mutant relative to wt, using acetylate PMID:28357388; reduction of function, classical genetics, significant 200-400% increase in superoxide generation in mitochondria from the phosphomimetic mutan PMID:28357388
- MCD1 (kleisin alpha): conditional, classical genetics, permissive temperature (23°C), increased superoxide anion levels relative to wt in untreated cells PMID:34897432
- SSC1 (Hsp70 family ATPase SSC1): conditional, classical genetics, permissive temperature, increase in mitochondrial superoxide levels based on staining with MitoSox PMID:35252210; reduction of function, classical genetics, permissive temperature, increase in mitochondrial superoxide levels based on staining with MitoSox PMID:35252210
- GRE3 (trifunctional aldehyde reductase/xylose reductase/glucose 1-dehydrogenase (NADP(+))): null, classical genetics PMID:24153335
- TLD1 (triglyceride-associated lipolysis regulator TLD1): null, classical genetics, amphotericin B (0.3µg/ml), increased superoxide accumulation relative to wt in AmB treated cells PMID:32295440; null, classical genetics, hydrogen peroxide (3mM), increased superoxide accumulation relative to wt in H2O2 treated cells PMID:32295440
